GO term: L-histidine transmembrane transport
Species: Arabidopsis thaliana
Database: Gene Ontology annotations
Description: The directed movement of L-histidine across a membrane.
Identifier: GO:0089709
Parent terms: is a aromatic amino acid transport; is a azole transmembrane transport; is a L-alpha-amino acid transmembrane transport
Child terms with annotated genes: L-histidine import across plasma membrane (1)
Aspect: biological process
Evidence codes: IDA direct assay; IEA electronic annotation; IMP mutant phenotype

Genes annotated directly (5):
- LHT1 (lysine histidine transporter 1): involved in, IDA PMID:9390441
- BAC2 (Mitochondrial substrate carrier family protein): involved in, IEA
- CAT4 (cationic amino acid transporter 4): involved in, IMP PMID:27872244
- MBAC1 (Mitochondrial substrate carrier family protein): involved in, IEA
- AAT1 (amino acid transporter 1): involved in, IDA PMID:8618839
